microRNA set: MARK2
Species: Homo sapiens
Database: miEAA, miRTarBase mature

microRNAs (67):
hsa-miR-1343-5p, hsa-miR-149-3p, hsa-miR-17-3p, hsa-miR-181a-3p, hsa-miR-1909-3p, hsa-miR-190a-5p, hsa-miR-193b-3p, hsa-miR-2110, hsa-miR-296-3p, hsa-miR-302a-3p, hsa-miR-302b-3p, hsa-miR-302c-3p, hsa-miR-302d-3p, hsa-miR-302e, hsa-miR-3150a-3p, hsa-miR-3202, hsa-miR-320a-3p, hsa-miR-328-5p, hsa-miR-329-3p, hsa-miR-362-3p, hsa-miR-372-3p, hsa-miR-373-3p, hsa-miR-4271, hsa-miR-4436b-3p, hsa-miR-4489,
hsa-miR-450a-2-3p, hsa-miR-455-3p, hsa-miR-4632-5p, hsa-miR-4722-5p, hsa-miR-4725-3p, hsa-miR-4728-5p, hsa-miR-4761-3p, hsa-miR-519a-3p, hsa-miR-519b-3p, hsa-miR-519c-3p, hsa-miR-520a-3p, hsa-miR-520b-3p, hsa-miR-520c-3p, hsa-miR-520d-3p, hsa-miR-520e-3p, hsa-miR-6132, hsa-miR-639, hsa-miR-6722-3p, hsa-miR-6735-5p, hsa-miR-6763-5p, hsa-miR-6774-5p, hsa-miR-6780b-5p, hsa-miR-6785-5p, hsa-miR-6795-5p, hsa-miR-6805-5p,
hsa-miR-6810-5p, hsa-miR-6823-5p, hsa-miR-6825-5p, hsa-miR-6836-5p, hsa-miR-6846-5p, hsa-miR-6848-5p, hsa-miR-6857-5p, hsa-miR-6879-5p, hsa-miR-6883-5p, hsa-miR-6887-5p, hsa-miR-7151-5p, hsa-miR-7515, hsa-miR-7843-5p, hsa-miR-92a-1-5p, hsa-miR-93-5p, hsa-miR-939-5p, hsa-miR-99a-5p
